Organism: Rattus norvegicus
Source: Gene Ontology annotations
Aspect: molecular function
Evidence codes: IDA direct assay; IEA electronic annotation; ISO sequence orthology

Genes annotated directly (2):
- Slc36a1 (solute carrier family 36 member 1): enables, IDA PMID:12598615; IEA; ISO
- Slc36a2 (solute carrier family 36 member 2): enables, IDA PMID:12727219; ISO

GO term: proline:proton symporter activity
Enables the transfer of a solute or solutes from one side of a membrane to the other according to the reaction: proline(out) + H+(out) = proline(in) + H+(in).
Identifier: GO:0005297
Parent terms: is a amino acid:proton symporter activity; is a carboxylic acid transmembrane transporter activity
